# Huntington Disease

Organism: Homo sapiens
Source: Enrichr library DisGeNET
Set type: genes associated with a disease
Resource: https://www.disgenet.org

Genes (626):
PTGS2, F8A3, NELFE, MAGT1, CCL4L1, IPMK, HCLS1, BCL2, GCG, LEP, NF2, FAP, ERCC6, CALB2, PTPN13, TNFRSF1B, MOK, DLG4, UBQLN4, GPX6, DNAJB2, SOD1, DPYSL2, BDNF, PSIP1,
NAIP, LIN7B, CHEK2, ZDHHC13, HCRT, RPH3A, PKIB, KPNA1, TSC1, VEGFA, UBQLN2, CKB, ST8SIA4, HACE1, MIR146A, SUMO2, ELK3, MLXIP, ITPR1, OPTN, SUPT4H1, CUX1, SLC6A3, HTR1A, F11,
DNAJC14, GRN, CP, HDAC2, AIMP2, PSEN1, HAND1, S100A14, GRIN2A, SLC9A5, ERN1, TGM3, HTT, SLC6A4, PPP1R1B, SLC2A14, EDNRA, PTH, PPARGC1A, RAC1, FEN1, MT1E, SLC9A1, GSTK1, PTCRA,
FGF13, XIAP, TRAF6, RCOR1, MRC1, PCBP4, MIR155, MIR150, ACSBG1, UBD, DISC1, STAT3, CDKN1A, APC2, F13A1, CCL5, MAP2K2, SCLY, SCA32, ZNF141, RCAN1, TFRC, MIR106A, EIF2AK2, IL37,
CASP2, CRP, PEX7, ANXA3, MNAT1, NR5A1, ATF7IP, MIR26B, IL1A, CTAA1, GRIK5, ENHO, ATM, TAL1, AHSG, GPR42, MAPT, KCNH4, GRK4, SNAP25, HDAC6, MIR34B, AKT1, CYBB, ATXN2,
PGBD3, CD40, PHLPP1, ACKR3, CHRM1, PSAT1, GABPA, MAOA, LMNA, MFN2, TPPP, ASIC1, GPT, GDNF-AS1, ATXN7, SH3BP2, C5, FOXO1, MT1A, DCX, LIMK1, MSX1, IL1B, GHRL, FOXP1,
FAM193A, ABAT, GAD2, SSTR4, CCL4, P2RX7, NUB1, RNF19A, SUMO1, COIL, IER3, MIR486-1, PPIG, RGS12, SORBS1, MC1R, SGK1, CALM1, ABCA1, MT-CYB, BAG1, PPARG, PKN2, SPTBN2, MTDH,
MT1B, ALDH7A1, AR, ITPR3, WASHC5, NLRP3, PIK3CG, SLC2A3, CARD16, NSG1, AHSA1, ATF5, KL, BW16, AGER, MIR615, SP1, NSF, MAP3K5, GRIN2B, MT1G, BRD4, NKX2-1, MLH1, OSR1,
DNAJB6, SLN, MT1F, CASP3, NNAT, DAB2, DRD2, XRCC6, HDAC8, KITLG, SUMO3, PGD, MT1JP, CD28, PIK3CB, KDM5D, MAPK8, GSR, EPO, IGF1, C5AR1, CXCL3, GYS1, MAPK10, TUNAR,
DNAJA2, PCM1, ARFIP2, RIMS2, UCP1, VWF, PSS, FGFR3, MAP1S, NEAT1, CREB1, MIR1247, IFT57, CYSTM1, IL6, SLC12A9, GRM5, KLK3, PDIA6, CAP1, ATRX, GAPDH, OXT, ALOX5, PDE10A,
MT1H, MIR128-1, SIGLEC7, CASP8, RASD2, C9orf72, KHSRP, FBXW7, SLC6A2, IL2RB, VPS13A, DMD, MAOB, PCNA, CSH2, MIR222, DPP6, CASP1, AQP9, ATXN3, UBB, HSPA4, FAAH, GRIN3A, HDAC9,
AFF2, MIR146B, MGP, PHGDH, MAPK14, MSH3, UCHL1, PTMA, MUTYH, TH, BCL10, CHRDL2, MT1X, ADORA2A, CIB1, ACBD3, GPX4, SYN1, GPR3, AIFM1, PACSIN1, PPT1, CALB1, MYLIP, APEX1,
NRF1, IL10, BCL11B, PRNP, DIABLO, LOC100506248, ATXN1, BAX, IAPP, NUP43, HSP90AA1, NEUROD1, JPH3, MT1L, APAF1, SKP1, PTPN5, BRCA1, DNM1L, MIR200C, HPGDS, TXNRD1, ATF6, UCP2, HPCA,
GPR52, UBE2K, CASP6, SEMA6A, MSH2, BTRC, LINC01337, MECP2, SIRT2, PLAG1, PPP1R11, ADRA2B, CSH1, RGS2, FUS, BECN1, ALPI, SST, HAP1, PSME3, RET, FGF2, CXCL12, AKAP8L, KHDRBS1,
BRS3, BDNF-AS, PDE1B, ACVRL1, DRD1, NREP, MAP3K1, IL13, CHCHD2, ACHE, ADA, ATF2, NPY, ROCK1, CNR2, ATG7, GRM2, GRAP2, CSF2, BCL2L11, CDKN2A, TIMP2, FXN, KDM5C, RAB11A,
TOMM40, COMT, CACNA1A, SELENOP, PRKN, PCP4, GPX7, RRS1, REST, XPC, MAPK1, IP6K2, SLC29A1, MTNR1A, NFE2L2, OGG1, STH, GTF2H1, KCNH8, JAG2, MT-ND3, NPC1, FBN1, TARDBP, NPY5R,
FMR1, MIR196B, MLH3, BCL2L1, SGCA, HDAC4, RBFOX3, NGF, LOC102724560, SIRT6, SLC1A3, KEAP1, GIT1, PVALB, NTF4, ABCB1, RIPK2, SRRM2, ADD1, EPHB2, CDKN1B, MIR21, SPHK2, S100A12, MTHFR,
FOXO3, RRAS, H2AX, EEF1A2, TAF4, PROS1, MAP2K6, UBE3A, SYN2, NAT2, TRPC5, GH1, IL4R, SQSTM1, GFAP, IFNA2, TGM1, NFKB1, NCAM1, PPP1R2C, MBD2, CRTC1, CRH, HES4, NEFL,
WDR5, CXCL8, CCL4L2, TMEM106B, ZNF395, EIF4E, UBQLN1, EPHB1, TUG1, FGFR2, CDX2, HDAC3, CD47, ADRA1A, HYPK, TUBB4B, TP53, PON1, TNC, CD163, SETDB1, MT1M, PNO1, PRKCA, ATP2A2,
HACD1, SLC1A6, F8A1, APOE, OPN1LW, PSMC6, F13B, RAN, TBP, VDR, RXRA, GRIK2, PRPF40A, ZDHHC15, CXCR6, CDK20, MIR10B, LIN7A, ATG16L1, HSD17B6, MT1IP, EGF, HMOX1, HSPD1, TRIP10,
NLRP1, GSK3B, SLC40A1, HSF1, CUL1, CALM2, GDNF, MIR302A, HIP1, PPP1R12A, PPARD, CBS, SMUG1, ZDHHC17, IGFALS, PRMT5, IL34, NOS3, E2F1, CNR1, HTRA2, IL9, LY6E, SH3GL3, PKLR,
MMP9, HNF4A, DCTN4, LPL, NPEPPS, GATA4, IRS2, CALM3, HDAC1, SRSF6, GLO1, VRK2, TGM2, QPCT, KRT7, METRN, SERPINB6, SNCA, SLC1A1, XK, MARCHF8, DECR1, DUSP1, NTF3, SORL1,
POLDIP2, SLCO6A1, EGR1, MIR200A, CASP9, F8A2, ALB, RNF4, PIK3CA, CDKL1, CDK5, CPQ, C3, PENK, ROS1, DTX1, RAF1, HSPA8, CREBBP, KMO, PIK3CD, ADGB, DNAJA1, TGFB1, RBMS3,
CNTF, LTB, NTRK2, PTMAP4, LPAR2, TRPC1, MACROH2A1, SLC2A1, SIRT1, CCT2, BNIP3, NDUFA1, HP, MIR22, NT5C2, E2F2, MAP2, NYX, DRD3, NPY2R, TBC1D9, APRT, PAG1, TARBP2, SLC18A2,
ELK1, TNF, LNPEP, GDF15, PTBP1, CAT, SLC1A2, XBP1, APP, CCL2, TCERG1, MMP2, SETD2, TAC1, UBC, MBP, CRK, DGKE, CPLX2, CAV1, ACE, SIGMAR1, CNTN1, PDE4A, NUP62,
DLG3
